rhizomelic chondrodysplasia punctata type 3
Caenorhabditis elegans, Alliance of Genome Resources disease annotations

A rhizomelic chondrodysplasia punctata that has material basis in autosomal recessive inheritance of homozygous or compound heterozygous mutation in the AGPS gene on chromosome 2q31.2.

Identifier: DOID:0110853
Synonyms: AGPS deficiency; AGPS-RELATED CONDITION; alkyldihydroxyacetonephosphate synthase deficiency; alkylglycerone-phosphate synthase deficiency; RCDP3
Parent terms: is a rhizomelic chondrodysplasia punctata
Evidence codes: IEA electronic annotation

Associated genes (1):
- ads-1 (Alkyldihydroxyacetonephosphate synthase): implicated via orthology, IEA based on AGPS (Hsa), Agps (Mmu)
